Organism: Homo sapiens
Source: DisGeNET, all sources
Class: Disease or Syndrome

Score 0.1 to 0.3 (1):
- MOG (myelin oligodendrocyte glycoprotein)

Score below 0.1, mostly text-mined (23):
AQP4, HLA-DRB1, CSF2, HLA-DQB1, LAMC2, RBM45, A2M, ALK, CHI3L1, EPO, GJB1, GNAO1, HLA-DPA1, HLA-DQB2, HLA-DRB3, HLA-DRB5, IL6, MTR, POLG, RANBP2, S100B, CXCL13, RASL12

Disease: Encephalomyelitis, Acute Disseminated
UMLS: C0014059
